Organism: Mus musculus
Source: PathWhiz, Enrichment Map gene sets
Note: members projected from human orthologs

Genes (8):
Gnaq Gnb1 Gng2 Hrh1 Itpr1 Nfkb1 Plcb1 Prkcb

Pathway: Chloropyramine H1-Antihistamine Action
Identifier: PW058510
